Set: derived
Species: Homo sapiens
Database: Harmonizome dataset GeneRIF Biological Term Annotations
Set type: biological term
Association: gene-biological term associations from literature-supported statements describing functions of genes
Measurement: association by literature curation

Genes (697):
ABCB1, ABCC2, ABCC4, ABCG2, ABL1, ACE, ACHE, ACKR1, ACKR3, ACP3, ACP5, ACTA2, ADAM10, ADAM8, ADAMTS13, ADAR, ADIPOQ, ADRB1, ADRB2, AGER, AGO2, AGT, AHSG, AIF1, AIFM1,
AKR1C3, AKT1, ALDH2, ALK, ALOX15, ALOX5AP, ALPI, ALPL, ALS2, ANGPT1, ANK1, ANXA1, APCDD1, APCS, APEX1, APLP1, APOB, APOBEC1, APOBEC3G, APOE, APOL1, APP, AR, ARHGAP45, ARMS2,
ASPM, ATM, ATR, AVPR2, AXL, B2M, B3GAT1, BACE1, BAG1, BAK1, BAX, BCHE, BCL2, BCL2L1, BCL2L11, BCL2L2, BDNF, BID, BMF, BMI1, BMP15, BMP2, BMP4, BMP6, BRAF,
BRCA1, BRCA2, BST2, C1QA, C3, C4A, CA9, CALCA, CAPN2, CASP3, CASR, CAT, CAV1, CAV2, CBL, CCHCR1, CCL18, CCL2, CCL22, CCL5, CCNA2, CCR1, CCR3, CCR5, CCR8,
CD163, CD209, CD248, CD274, CD276, CD34, CD36, CD4, CD40LG, CD55, CD59, CD86, CDC25A, CDC42, CDCP1, CDH1, CDH5, CDK2, CDK5, CDK5R1, CDKN2A, CDX4, CDY2A, CEACAM1, CEACAM5,
CEBPB, CETN2, CFDP1, CFH, CFL1, CFTR, CGA, CGB3, CHGA, CHL1, CHRM4, CIB1, CLCN3, CLDN5, CLDN6, CLDN9, CLEC1B, CMA1, CMKLR2, CNR2, COL1A1, COL1A2, COMT, CPB2, CPOX,
CREBBP, CRH, CRK, CRP, CRYAB, CRYBA1, CRYBB1, CRYGS, CSF1, CSF1R, CSF2, CSNK2A1, CSPG4, CTAG1B, CTSC, CTSD, CTSG, CXCL12, CXCL13, CXCL8, CXCR3, CXCR4, CYBA, CYP1B1, CYP2C19,
CYP2D6, DCLRE1C, DCN, DENND1A, DICER1, DKC1, DKK1, DNAJC2, DPP4, DRD1, DRD3, DRD4, DSG1, DYNLL1, DYRK1A, EDAR, EDN1, EGF, EGFR, ELANE, ELN, ENG, ENPP1, ENSA, EPHB6,
EPHX1, EPO, EPOR, ERBB2, ERBB4, ERCC2, ESCO2, ESR1, EZR, F3, F5, FABP7, FAH, FAS, FASLG, FAT1, FBLN1, FEN1, FGF1, FGF2, FGFR1, FKBP8, FLT3, FMR1, FN1,
FOS, FOSL1, FOXA1, FOXJ1, FOXP3, FPR2, FPR3, FSHR, FTH1, FTO, FXN, GAS6, GATA1, GATA3, GATA6, GBF1, GCG, GDF15, GDF5, GDF9, GDNF, GH1, GHRL, GJB2, GLB1,
GLCE, GNAS, GNRHR, GOLM1, GP1BA, GPHN, GPM6A, GRIA1, GRIA2, GRIN1, GRIN2A, GRIN2D, GRP, GSTM1, GSTM2, GSTT1, GYPC, H19, H3C15, HAS1, HAVCR2, HCAR2, HCAR3, HCN4, HDGFL1,
HERC5, HGF, HHIP, HIF1A, HLA-A, HLA-B, HLA-DQA1, HLA-DRB1, HLA-E, HLA-G, HMGA1, HNF4A, HPSE, HRH1, HRH4, HRK, HSFY1, HSPA1A, HSPA1B, HSPA4, HSPA5, HSPB1, HSPB2, HSPD1, HTR2A,
IAPP, IBSP, ICAM1, ID1, IFNA2, IFNA21, IFNAR1, IFNG, IGF1, IGF2, IGFBP3, IGFBP5, IL10, IL12A, IL12B, IL12RB1, IL13, IL13RA2, IL16, IL17A, IL18, IL1A, IL1B, IL2, IL21,
IL23A, IL27, IL2RA, IL31, IL33, IL4, IL5, IL6, IL6R, IL6ST, IL7R, INHA, INHBA, INHBB, INPPL1, INS, IRAK4, IRF1, IRS2, ISG15, ITGA1, ITGA2B, ITGA4, ITGA5, ITGAL,
ITGAM, ITGAV, ITGB1, ITGB2, ITGB3, ITGB4, ITGB5, JAG1, JAK2, JAK3, JUN, KAT2B, KCNA3, KCNIP3, KCNN4, KCNQ1, KCNQ2, KDR, KEAP1, KIT, KLF4, KLF6, KLKB1, KLRC1, KLRD1,
KNG1, KRT10, KRT18, KRT19, KRTAP24-1, L1CAM, LAIR1, LCT, LDHA, LEP, LGALS1, LIF, LILRB1, LILRB3, LILRB4, LIPC, LMNA, LRP1, LRP5, LRP6, LRRK2, LTF, MAD2L1, MAGEA4, MAL2,
MAP3K5, MAPK14, MAPK3, MAPK8, MAPT, MASP1, MBTPS1, MC4R, MCL1, MCM2, MDM2, MET, MGAT5, MGMT, MIR122, MIR125B1, MIR1291, MIR133A1, MIR133A2, MIR135B, MIR145, MIR155, MIR203A, MIR27B, MIR29A,
MIR34A, MIR5739, MIR675, MITF, MLANA, MMAB, MMP1, MMP2, MMP9, MPO, MSH2, MSH3, MSN, MT-ND4, MTOR, MTRNR2L1, MTRNR2L10, MTRNR2L2, MTRNR2L3, MTRNR2L4, MTRNR2L5, MTRNR2L6, MTRNR2L7, MTRNR2L8, MTRNR2L9,
MUC1, MYB, MYC, NAA35, NANOG, NCK2, NCKIPSD, NCOA3, NEDD8, NELL1, NES, NEWENTRY, NF1, NFE2L2, NFIX, NFKB1, NGF, NKX6-1, NME1, NOD2, NOS3, NOTCH1, NOX1, NOX4, NPC2,
NPPC, NR4A1, NRG1, NSD1, NSFL1C, NTF3, NTRK2, NUCB2, NUP107, NUP133, OGG1, OGT, OLR1, OSM, OTX1, P2RX7, PAFAH1B2, PALLD, PALS1, PARN, PAX2, PDCD1, PDCL, PDGFA, PDGFB,
PDGFD, PDGFRA, PDPN, PDSS2, PDX1, PEBP1, PELI1, PELI3, PERP, PGF, PGR, PIGR, PIP4K2A, PITPNM3, PIWIL4, PLAGL1, PLG, PML, POLG, POMC, POU5F1, PPARG, PPIA, PREX1, PRG4,
PRKACA, PRKN, PRL, PRND, PRNP, PRPF31, PRPF8, PSEN2, PTAFR, PTCH1, PTEN, PTGER4, PTGES2, PTGS2, PTK2, PTPRK, PXN, RAB11B, RAB27A, RAB32, RAC1, RAD51, RASSF1, RB1CC1, RBP4,
RECQL4, REST, RET, RETNLB, RHOD, RPS19, RPS4Y1, RUSC2, S100A8, S1PR3, SALL1, SASS6, SATB1, SCD, SCGB2A2, SCN1A, SCN5A, SCO2, SDC1, SDC4, SEMA4D, SEMG1, SERPINB1, SERPINF1, SERPING1,
SET, SF3B6, SFTPA1, SH3KBP1, SHC1, SHH, SIRT1, SKP2, SLC2A1, SLC2A9, SLC5A6, SLC6A3, SLC6A4, SLC9A9, SLPI, SMAD1, SMN1, SMN2, SMPD2, SMTN, SNAI1, SNCA, SNCG, SOST, SOX2,
SOX9, SP1, SP3, SP7, SPA17, SPARC, SPDEF, SPP1, SPX, SRA1, SRC, SSX4, STAT3, STAT6, STIP1, SUN1, SUPT7L, SYCP1, TAS2R16, TBC1D3C, TBX3, TCF7L2, TENT2, TERT, TFE3,
TFPI, TFPI2, TGFB1, TGFB3, TGFBI, THADA, THBD, THBS1, THBS2, THOP1, THPO, TIMD4, TIMP1, TIMP3, TIPE2, TLR3, TLR4, TLR8, TLX2, TNC, TNF, TNFRSF11A, TNFRSF11B, TNFRSF1B, TNFSF10,
TNFSF11, TNFSF13B, TOMM40, TOP1, TOR1B, TP53, TP63, TPSAB1, TPST2, TRAF2, TRAF5, TRAF6, TRO, TRPV6, TSC2, TSLP, TTR, TXN, TXN2, UCHL1, UCP1, UCP2, UGT1A, UGT1A9, VAPA,
VAPB, VCAN, VDR, VEGFA, VEGFC, VGF, VIPR2, VSX2, VWF, WNT1, WNT5A, WNT8B, WRN, XDH, XIAP, XPC, XRCC1, XRCC3, YWHAE, ZBTB7B, ZEB2, ZP3
